Gene list: aspartame CTD 00005446
Species: Homo sapiens
Database: Enrichr library DSigDB
Set type: genes related to a drug: targets, kinase assay hits, perturbation signatures and literature links
Resource: http://tanlab.ucdenver.edu/DSigDB/DSigDBv1.0/

Genes (14):
- ACHE (acetylcholinesterase (Yt blood group))
- AHR (aryl hydrocarbon receptor)
- F2 (coagulation factor II, thrombin)
- IL6 (interleukin 6)
- INS (insulin)
- KDR (kinase insert domain receptor)
- MAPK1 (mitogen-activated protein kinase 1)
- MAPK3 (mitogen-activated protein kinase 3)
- POMC (proopiomelanocortin)
- SLC15A1 (solute carrier family 15 member 1)
- TAS1R2 (taste 1 receptor member 2)
- TAS1R3 (taste 1 receptor member 3)
- TRPV1 (transient receptor potential cation channel subfamily V member 1)
- VEGFA (vascular endothelial growth factor A)
